GO term: negative regulation of bicellular tight junction assembly
Species: Homo sapiens
Database: Gene Ontology annotations
Description: Any process that stops, prevents or reduces the frequency, rate or extent of tight junction assembly.
Identifier: GO:1903347
Synonyms: down regulation of tight junction assembly; down regulation of tight junction formation; down-regulation of tight junction assembly; down-regulation of tight junction formation; downregulation of tight junction assembly; downregulation of tight junction formation
Parent terms: is a negative regulation of cell junction assembly; is a regulation of bicellular tight junction assembly
Regulates: negatively regulates bicellular tight junction assembly
Aspect: biological process
Evidence codes: IDA direct assay; IEA electronic annotation; IGI genetic interaction; IMP mutant phenotype

Genes annotated directly (6):
- IKBKB (inhibitor of nuclear factor kappa B kinase subunit beta): involved in, IMP (occurs in microvascular endothelial cell) PMID:25816133
- MIR105-1 (microRNA 105-1): acts upstream of, IDA (has input TJP1) PMID:24735924
- TNF (tumor necrosis factor): involved in, IDA PMID:25816133
- ROCK1 (Rho associated coiled-coil containing protein kinase 1): involved in, IGI with ROCK2 (occurs in microvascular endothelial cell; happens during canonical NF-kappaB signal transduction) PMID:25816133; IEA
- MIR142 (microRNA 142): involved in, IDA (causally upstream of positive regulation of membrane permeability) PMID:27277258
- ROCK2 (Rho associated coiled-coil containing protein kinase 2): involved in, IGI with ROCK1 (occurs in microvascular endothelial cell; happens during canonical NF-kappaB signal transduction) PMID:25816133; IEA
